Organism: Homo sapiens
Source: Harmonizome dataset DISEASES Text-mining Gene-Disease Association Evidence Scores 2025
Set type: disease
Association: gene-disease associations from automated text-mining of biomedical literature
Measurement: association by text-mining

Genes (269):
IGF1, SST, GHR, PRL, GHRH, GH1, SSTR5, POMC, AIP, SSTR2, GH2, TRH, INS, SSTR1, CSH1, MEN1, CSH2, GPR101, IGFBP3, PRKAR1A, SSTR3, GHRHR, GNAS, TBX19, SSTR4,
GCG, SNED1, IGF2, GNRH1, IGFBP1, CDKN1B, IGF1R, PTH, GHRL, VIP, DRD2, GHSR, POU1F1, GAST, CRH, LEP, INSR, USP8, PRKACB, BGLAP, SHBG, CHGA, PRKACA, PPY, NR5A1,
AVP, IGFBP2, REN, PRKACG, TSHB, SOCS2, PRLR, GHDC, PROP1, GIP, ADIPOQ, KL, CORT, STAT5B, IRS1, GIPR, TP53, SCT, ESR1, ALB, USP48, PDE11A, AKT1, RET, FGF23,
SYP, MTOR, GLP1R, IGFBP5, STAT5A, MLN, IGFALS, DPP4, SDHD, GAL, ARRB1, AGPAT2, PTTG1, JAK2, IL6, ARRB2, HPGD, TG, CRP, ACE, IGF2R, SLCO2A1, CISH, AHR, SDHB,
PPARG, FSHB, PIK3CA, NTS, CDKN2C, PIK3CG, CDH1, SDHA, HNF1A, CYP19A1, CDC73, PIK3CB, PIK3CD, EGF, TNF, GPT, PDE8B, IRS2, OXT, SOST, CCK, TNFRSF11B, HSD11B1, NPY, TNFSF11,
RETN, NF1, TSHR, ATP12A, ATP4A, TRHR, AVPR1B, RETNLB, NR3C1, TGFB1, PTHLH, SLC2A4, SHOX, PAPPA2, FGF21, CASR, AGRP, LPL, IGFBP4, AGT, CREB1, NAMPT, HSD11B2, MSTN, PLAGL1,
EGFR, SLC5A2, NPPA, PTEN, CTNNB1, SDHAF2, TAC1, SERPINA7, FLNA, CIDEC, FGF4, SRC, FGF8, STAT3, APOA1, FGF2, PIK3C3, PXDNL, BRAF, KISS1, MGMT, CYP11B2, PXDN, IL1B, TPO,
FGF10, PAPPA, IGFBP6, ESRP1, FGF18, KCNAB2, CDKN2A, NPPB, FGF22, FGF16, TMEM127, FGF17, FGF3, FGF6, FGF20, FGF7, CABLES1, SHC1, FGF5, FGF9, MAX, SDHC, LIPC, MAPK3, FGFR4,
MC2R, SERPINE1, SCGB1D4, IGSF1, CCND1, LIPE, EPO, ENO2, ZFAND3, LEPR, NR3C2, RUNX2, APOB, HMGA2, ACTB, GRP, AMH, PRKAR1B, FOS, LHX3, BSCL2, DRD5, GATA2, CYP11B1, MYC,
FNDC5, CGA, SOCS1, HESX1, DKK1, CDKN3, CDKN1A, GC, AKNAD1, DENND11, GFRA4, EDN1, GAPDH, NKX2-1, GDNF, DRD1, GNAI2, GCK, NTRK1, KLK3, PEBP1, MYH14, TSC2, CKB, JUN,
GATA3, CKM, HSD3B2, L3HYPDH, CKMT2, CKMT1B, GNRHR, MMP9, TTR, NEUROD1, ESR2, RPS6KB1, CETP, PDE2A, WWC3, BMP4, GFRA1, UTS2, CRHR1

Gene set: Acromegaly
A disease of metabolism that has_material_basis_in excessive growth hormone production which results_in enlargement located_in limb. (Human Disease Ontology, DOID_2449)
